Solute carrier family 29 member 4 (SLC29A4)
Therapeutic Target Database, literature-reported target

Gene: SLC29A4
Synonyms: hENT4; Plasma membrane monoamine transporter; PSEC0113; PMAT; Equilibrative nucleoside transporter 4; ENT4
Function: Functions as a polyspecific organic cation transporter, efficiently transporting many organic cations such as monoamine neurotransmitters 1-methyl-4-phenylpyridinium and biogenic amines including serotonin, dopamine, norepinephrine and epinephrine. May play a role in regulating central nervous system homeostasis of monoamine neurotransmitters. May be involved in luminal transport of organic cations in the kidney and seems to use luminal proton gradient to drive organic cation reabsorption. Does not seem to transport nucleoside and nucleoside analogs such as uridine, cytidine, thymidine, adenosine, inosine, guanosine, and azidothymidine. In adenosine is efficiently transported but in a fashion highly sensitive to extracellular pH, with maximal activity in the pH range 5.5 to 6.5. Glu-206 is essential for the cation selectivity and may function as the charge sensor for cationic substrates. Transport is chloride and sodium-independent but appears to be sensitive to changes in membrane potential. Weakly inhibited by the classical inhibitors of equilibrative nucleoside transport, dipyridamole, dilazep, and nitrobenzylthioinosine. May play a role in the regulation of extracellular adenosine concentrations in cardiac tissues, in particular during ischemia.

Drugs by highest clinical status
Investigative: decynium 22 (inhibitor)
